Phenotype: utilization of nitrogen source: decreased
Species: Candida albicans SC5314
Database: Candida Genome Database phenotype annotations
Description: The ability to utilize the specified compound as a source of nitrogen.
Child terms with annotated genes: utilization of nitrogen source: decreased (threonine) (1); utilization of nitrogen source: decreased (phenylalanine) (2); utilization of nitrogen source: decreased (ammonium) (2); utilization of nitrogen source: decreased (proline) (2); utilization of nitrogen source: decreased (peptides) (2); utilization of nitrogen source: decreased (dipeptide) (1); utilization of nitrogen source: decreased (amino acid) (1); utilization of nitrogen source: decreased (citrulline) (1); utilization of nitrogen source: decreased (tyrosine) (1); utilization of nitrogen source: decreased (isoleucine) (2); utilization of nitrogen source: decreased (tryptophan) (1); utilization of nitrogen source: decreased (arginine) (2); utilization of nitrogen source: decreased (glutamine) (1); utilization of nitrogen source: decreased (urea) (1); utilization of nitrogen source: decreased (allantoin) (1); utilization of nitrogen source: decreased (4-guanidinobutanoic acid) (1); utilization of nitrogen source: decreased (GABA) (1)

Genes whose perturbation gives this phenotype (7):
- STP2 (Stp2p): null, homozygous diploid, classical genetics, YNB + CASG medium, defective in alkalizing medium by metabolizing glutamate PMID:38178569
- PUT3 (Put3p): null, homozygous diploid, classical genetics, YNB + CASG medium, defective in alkalizing medium by metabolizing glutamate PMID:38178569
- GAT1 (Gat1p): null, homozygous diploid, classical genetics, bovine serum albumin as sole nitrogen source, severe defect PMID:18547391
- SAP2 (Sap2p): null, heterozygous diploid, classical genetics, BSA as nitrogen source, phenotype is allele-specific: disruption of one SAP2 allele causes the phenotype whereas disruption  PMID:12028383
- GLN3 (nitrogen-responsive transcriptional regulator): null, homozygous diploid, classical genetics, bovine serum albumin as sole nitrogen source, slight defect PMID:18547391
- PUT2 (1-pyrroline-5-carboxylate dehydrogenase): null, homozygous diploid, classical genetics, mutant cannot grow on proline as a nitrogen source PMID:37917600
- PUT1 (proline dehydrogenase): null, homozygous diploid, classical genetics, mutant cannot grow on proline as a nitrogen source PMID:37917600

Further genes annotated to more specific terms (10):
- ARG83 (Arg83p)
- CAR1 (arginase)
- CSH3 (Csh3p)
- GAP2 (amino acid permease)
- GBU1
- NPR1 (serine/threonine protein kinase)
- PPR1 (Ppr1p)
- SKY2
- STP1 (Stp1p)
- UGA3 (Uga3p)
